positive regulation of humoral immune response
Rattus norvegicus, Gene Ontology annotations

Any process that activates or increases the frequency, rate, or extent of a humoral immune response.

Identifier: GO:0002922
Synonyms: up regulation of humoral immune response; up-regulation of humoral immune response; upregulation of humoral immune response
Parent terms: is a regulation of humoral immune response; is a positive regulation of immune response
Regulates: positively regulates humoral immune response
Child terms with annotated genes: positive regulation of antimicrobial humoral response (7); positive regulation of humoral immune response mediated by circulating immunoglobulin (8); positive regulation of complement activation (8)
Aspect: biological process
Evidence codes: IEA electronic annotation; ISO sequence orthology; ISS sequence or structural similarity

Genes annotated directly (4):
- Zp3 (zona pellucida glycoprotein 3): involved in, ISS; ISO
- RT1-DMa (RT1 class II, locus DMa): involved in, ISO
- Ccr7 (C-C motif chemokine receptor 7): involved in, IEA; ISO
- Zp4 (zona pellucida glycoprotein 4): involved in, ISO

Further genes annotated to more specific terms (21):
Trem2 Tnf Mbl2 Lta C6 Acod1 Pgc Gimap5 Cfp Nod2 Il17a Phb1 Camp Il1b C3 Hpx Fcer2 Klk1c10 Cfhr1 Ptprc Il17f
